Organism: Homo sapiens
Source: DisGeNET, curated associations
Class: Disease or Syndrome

Associated genes (6):
- ABL1 (ABL proto-oncogene 1, non-receptor tyrosine kinase): score 0.40; CTD; 1 papers
- TCN2 (transcobalamin 2): score 0.40; GENOMICS_ENGLAND; 3 papers
- RNF13 (ring finger protein 13): score 0.40; GENOMICS_ENGLAND; 1 papers
- AP1B1 (adaptor related protein complex 1 subunit beta 1): score 0.30; GENOMICS_ENGLAND; 1 papers
- GOT2 (glutamic-oxaloacetic transaminase 2): score 0.30; GENOMICS_ENGLAND; 1 papers
- SLC5A6 (solute carrier family 5 member 6): score 0.30; GENOMICS_ENGLAND; 1 papers

Disease: Failure to Thrive
UMLS: C0015544
